Organism: Homo sapiens
Source: Enrichr library Enrichr Users Contributed Lists 2020
Set type: gene lists contributed by users
Resource: https://maayanlab.cloud/Enrichr

Genes (945):
ABCA4, ABCB1, ACADL, ACAN, ACTN3, ADAM28, ADAM33, ADAMTS1, ADAMTS17, ADAMTS18, ADAMTS2, ADAMTS20, ADAMTS5, ADAMTS9, ADAMTSL5, ADCY8, ADORA1, ADORA2A, ADORA2B, ADPRH, ADRA1A, ADRA1B, ADRA1D, ADRA2A, ADRB2,
AGBL1, AGPAT2, AGR2, AIM2, AIPL1, AJAP1, AK5, AKR1C1, AKR1C2, AKR1C3, AKR1C4, ALAS2, ALDH1A2, ALDH1A3, ALDH3B2, AMBN, ANGPT2, ANGPTL4, ANK2, ANKMY2, ANKRD65, ANKRD7, AOAH, APCDD1, APLNR,
APOA1, APOA4, ARHGAP15, ARHGAP23, ARHGAP24, ARHGAP29, ARHGAP31, ARHGEF19, ARID3B, ASCL4, ASS1, ASTN2, ATP12A, ATP1A2, ATP6V0D2, ATP6V1B1, B3GALT5, B3GNT2, B3GNT9, BAMBI, BBOX1, BBS7, BDNF, BIK, BIN2,
BMP3, BMP4, BMP6, BMPER, BNC2, BOC, BST2, C1GALT1, C1QL4, C1QTNF1, C3, CA10, CA2, CA4, CACNA1I, CACNA2D2, CACNA2D3, CACNA2D4, CADM2, CADPS2, CALB1, CALCR, CAMK1G, CAPSL, CASQ1,
CAV1, CBLN1, CCDC110, CCDC178, CCDC33, CCDC80, CCDC81, CCR1, CD164L2, CD177, CD34, CD44, CD52, CD8B, CD8B2, CD9, CDA, CDH15, CDHR1, CDKN2A, CDKN2B, CENPW, CEP55, CER1, CFH,
CFHR1, CFHR2, CFTR, CGA, CHD5, CHGB, CHRFAM7A, CHRNA7, CHST2, CHST4, CHST7, CKMT1A, CKMT1B, CLCA1, CLDN1, CLDN10, CLDN19, CLDN4, CLEC14A, CLIC6, CNR1, CNTFR, CNTN1, CNTN3, CNTN5,
CNTN6, CNTNAP4, COL10A1, COL13A1, COL19A1, COL1A2, COL22A1, COL24A1, COL5A2, COL6A4P1, COL6A4P2, COL8A1, COLEC12, COLGALT2, CPEB2, CPED1, CPNE2, CPNE8, CPZ, CRB2, CREB3L1, CRHBP, CRIP1, CRIPTO, CRIPTO3,
CRLF1, CRYAB, CRYBA1, CSF2RA, CSGALNACT1, CSMD1, CSNK2A1, CSNK2A3, CSPG4, CTNNA2, CTTNBP2, CUBN, CX3CL1, CXCR4, CYP1B1, CYP24A1, CYP26A1, CYP26C1, CYP2J2, CYP2S1, CYP4B1, CYSLTR2, DACH2, DCHS2, DDIT4L,
DES, DGKK, DIO3, DIO3OS, DISP1, DKK1, DLG2, DLGAP3, DLK1, DLL1, DLX3, DLX5, DLX6, DMBX1, DMRTA1, DMRTA2, DNAJC22, DOCK8, DPP4, DPYS, DRD1, DRD4, DRD5, DTX1, DUOXA1,
DUSP10, DUSP4, DUSP6, EAF2, EBF1, EBF2, EDN1, EDN3, EDNRB, EEF1A2, EFNA1, EFNB2, EGF, EGFLAM, EGLN3, EGR1, EGR2, EGR3, EGR4, EID3, ELOVL2, EMX1, ENDOD1, ENO3, ENPP1,
ENTPD2, EOMES, EPHA3, EPHA8, EPHB1, EPN3, ERBB4, ERMN, ERP27, ESRRG, ETV4, ETV5, EVA1A, EYA2, FABP7, FAM107A, FAM110D, FAM124A, FAM135B, FAM222A, FAM43A, FAM78B, FAXDC2, FBN1, FBP1,
FBXO4, FEZF2, FFAR4, FGF10, FGF20, FGF5, FGF8, FGFR3, FHL1, FIBIN, FILIP1, FLT1, FMNL1, FMO1, FMO4, FN1, FOS, FOXC1, FOXE1, FOXG1, FOXH1, FOXI2, FOXI3, FPGT-TNNI3K, FRA10AC1,
FRK, FRMD3, FRMD4B, FSBP, FXYD5, FZD5, GAB2, GAB4, GABRA1, GABRB2, GABRG1, GAD1, GAD2, GAL, GAL3ST3, GALNT10, GALNT14, GAS1, GATA2, GCOM1, GDF3, GDF6, GDPD5, GFOD1, GGN,
GGT1, GGT2P, GGT3P, GGT5, GGTLC1, GGTLC2, GGTLC3, GIPC3, GIPR, GJA5, GJD2, GLI2, GLI3, GLIS3, GLUD1, GLUD2, GMPR, GNA14, GNG11, GPD1L, GPR183, GPR37, GPR50, GPR55, GPR85,
GRAMD1B, GREB1L, GRHL1, GRHL3, GRIA1, GRIA3, GRIK2, GRIK3, GRIK4, GRIK5, GRIN3A, GRM8, GRPR, GSC, GSN, GSTA1, GSTA2, GSTA3, GSTA5, GUCY2F, GYG1, HAAO, HAND2, HAS2, HCN1,
HCRTR2, HDAC9, HESX1, HEY1, HEY2, HEYL, HMCN1, HMGCS2, HMX2, HMX3, HPD, HPGD, HRH3, HS3ST4, HS6ST3, HTR1A, HTR2C, HTR4, ICAM2, ID1, ID2, ID3, ID4, IER5, IFIT1,
IFIT1B, IGFBPL1, IGSF10, IGSF21, IKZF2, IL11, IL12RB2, IL18, IL2RB, ILDR2, INA, INSRR, IPCEF1, IRS4, IRX1, ISG15, ISL1, ISL2, ISM1, ITGA2, ITGA4, ITGAV, ITGB3, ITGB6, JAG1,
JAZF1, KAT2B, KAZALD1, KCNA1, KCNA4, KCNA5, KCNB2, KCNC3, KCND2, KCNE1, KCNE3, KCNH1, KCNH3, KCNH5, KCNJ13, KCNJ15, KCNJ5, KCNJ6, KCNK13, KCNMA1, KCNMB1, KCNN2, KCNS1, KCTD8, KEL,
KERA, KIAA0040, KIAA0319, KIF19, KIFC2, KIRREL3, KITLG, KLB, KLHDC8A, KLHL1, KLHL14, KLHL4, KLK11, KREMEN2, KRT14, LAMA2, LAMA3, LAMA4, LAMC2, LAMP3, LANCL3, LAYN, LCTL, LEMD1, LFNG,
LGALS3, LGI1, LGI2, LGI4, LGR4, LGR6, LHX2, LHX8, LIM2, LINGO2, LIPG, LMCD1, LMO1, LMO2, LMO3, LMX1A, LOX, LOXL2, LPAR6, LPL, LRAT, LRFN5, LRG1, LRRC10B, LRRC2,
LRRC24, LRRC3B, LRRN3, LRRTM3, LRRTM4, LSAMP, LUM, LURAP1L, LY6E, LY75, LY75-CD302, LYPD1, MAB21L2, MAF, MAFB, MAN1C1, MAOA, MAP3K6, MATK, MB, MBNL1, MBNL3, ME3, MEGF10, MEGF9,
MFAP4, MID2, MIR100HG, MIR205HG, MIR302B, MMP23B, MORC1, MRGPRF, MSLN, MST1R, MSX1, MSX2, MTUS2, MUC15, MYH11, MYH6, MYLK, MYO3B, MYO5A, MYO7A, MYOCD, MYOT, MYOZ1, MYRIP, MYZAP,
N4BP3, NAA30, NAV3, NCALD, NCCRP1, NCKAP1L, NCMAP, NDNF, NEBL, NECAB1, NECAB2, NEDD4, NEGR1, NFATC1, NFIA, NGF, NGFR, NID2, NKAIN2, NKX2-2, NKX2-3, NKX2-5, NKX2-6, NKX3-1, NLGN4X,
NLGN4Y, NMRK1, NOG, NOS2, NOTCH1, NPAS1, NPAS4, NPR3, NPW, NPY, NQO2, NR3C1, NR3C2, NR4A3, NRN1L, NRP2, NRXN2, NT5C2, NT5DC1, NTF4, NTRK3, NTS, NUDT8, NXPH4, NYNRIN,
OIT3, OLFM1, OLFML2A, OLFML2B, OPCML, OPTN, OSBP2, OSBPL10, OSBPL3, OSTF1, OTOF, OTOGL, OTX1, OTX2, OTX2-AS1, OVOL1, P2RY1, PALM3, PAMR1, PAQR9, PAX1, PAX2, PAX6, PAX7, PAX9,
PBX3, PCDH1, PCDH11X, PCDH11Y, PCDH15, PCDH19, PCDH8, PCDH9, PCDHAC2, PCDHGC4, PCDHGC5, PCOLCE2, PCP4L1, PCSK1, PCSK5, PCSK9, PDE2A, PDE3A, PDE4B, PDE4D, PDE6C, PDE8B, PDK4, PDYN, PDZD7,
PEG10, PGF, PGR, PHYHD1, PI15, PIEZO2, PIK3R1, PITX1, PITX2, PLA2G12B, PLCB2, PLCB4, PLCL2, PLCXD3, PLD1, PLD5, PLEKHA2, PLEKHN1, PLK2, PLLP, PLXNA2, PNCK, PNMA3, PODN, POLR2M,
POPDC3, POSTN, POU4F1, PPM1N, PPP1R14C, PPP1R3B, PPP2R2B, PRDM6, PRICKLE2, PRKCB, PRKG1, PRKG2, PRPH, PRR16, PRRG4, PRSS35, PTCHD1, PTGER3, PTGFR, PTGS1, PTK2B, PTPRE, PTPRG, PTPRH, PTPRZ1,
PYGL, QRFPR, RAB31, RALYL, RANBP2, RASAL1, RBBP8NL, RBFOX1, RBFOX3, RBP2, RBP4, RCAN1, RDH12, RERG, RGS16, RGS17, RGS6, RGS9, RHAG, RHOH, RNF152, ROBO3, ROR1, ROR2, RPRM,
RS1, RSPO2, RTN4RL1, RUNDC3B, RUNX1, RXRG, RYR1, RYR2, S100A14, S100A4, S1PR5, SALL1, SAMD11, SAMD3, SAMD5, SAT1, SCEL, SCGN, SCN4A, SCN7A, SCN9A, SCUBE1, SCUBE3, SDK2, SEC14L2,
SEMA3C, SEMA3D, SEMA3F, SEMA6D, SERPINE2, SERPINI1, SERTM1, SEZ6L, SFN, SFRP2, SGCD, SGCG, SGPP2, SH3RF3, SH3TC1, SHANK1, SHD, SHISA2, SHISA6, SHROOM4, SIK3, SIX1, SIX2, SIX3, SKIDA1,
SLC13A4, SLC16A12, SLC16A8, SLC1A7, SLC22A15, SLC25A37, SLC2A14, SLC2A3, SLC35F4, SLC35G2, SLC38A4, SLC38A5, SLC38A8, SLC4A10, SLC4A11, SLC6A17, SLC8A1, SLC8A2, SLC9A9, SLCO2A1, SLIT2, SLIT3, SLITRK3, SLITRK4, SLITRK6,
SMAD9, SMAGP, SMTNL1, SNCA, SOBP, SOCS6, SOD3, SORCS2, SOX10, SOX2-OT, SOX21, SOX3, SOX8, SP6, SPAM1, SPARCL1, SPDEF, SPHKAP, SPNS2, SPOCK2, SPRED2, SPRED3, SPRY1, SPRY4, SPSB1,
SSTR1, SSTR2, ST6GALNAC5, ST8SIA2, STAP1, STK39, STMN3, STOM, STOX2, STYK1, SUCNR1, SULF1, SULT1C2, SULT2A1, SUSD2, SUSD4, SV2B, SYT2, SYT4, SYT7, SYTL1, SYTL5, TACSTD2, TAL2, TAT,
TBR1, TBX1, TBX20, TCF7L1, TDRD7, TFAP2A, TFCP2L1, TFPI2, TGFA, TGFB3, TGFBR3, THRB, THSD4, THSD7A, THY1, TLE4, TLL1, TLX1, TMED7, TMED7-TICAM2, TMEM132B, TMEM132D, TMEM163, TMEM190, TMEM196,
TMEM200B, TMEM59L, TMEM63C, TMOD1, TMPRSS13, TMT1A, TMT1B, TNFAIP3, TNFRSF11A, TNFRSF11B, TNFSF4, TNIK, TNNI3K, TNNT1, TNNT2, TOR4A, TP63, TPD52L1, TRA, TRAC, TRDN, TRIM38, TRIM47, TRIM6, TRIM9,
TRPC3, TRPC5, TRPC6, TRPM3, TRPM6, TSHZ3, TSLP, TTC29, TTYH2, TXNRD2, UAP1L1, UBASH3B, UGT2A1, UNC5C, UNC5D, USH1G, UST, UTS2, VDR, VGF, VGLL2, VGLL3, VLDLR, VWA5A, VWC2,
VWDE, WDR72, WFDC2, WNT4, WNT5A, WNT5B, WNT6, WNT8B, XK, YPEL2, ZBTB7C, ZDHHC22, ZFP36L1, ZFP42, ZIC1, ZIC2, ZMAT4, ZNF385C, ZNF467, ZYG11A

Gene set: hESC differentiated to anterior FG
